Organism: Saccharomyces cerevisiae S288C
Source: Saccharomyces Genome Database phenotype annotations

Genes whose perturbation gives this phenotype (2):
- ADD66 (Add66p): null, classical genetics PMID:17707236
- PBA1 (Pba1p): null, classical genetics PMID:17707236

Phenotype: resistance to chemicals: normal (L-canavanine)
Parent terms: is a resistance to chemicals: normal
